Disease: early-onset ataxia with oculomotor apraxia and hypoalbuminemia
Species: Mus musculus
Database: Alliance of Genome Resources disease annotations
Description: An autosomal recessive cerebellar ataxia that is characterized by progressive cerebellar ataxia including oculomotor apraxia, severe neuropathy and hypoalbuminemia, has material basis in autosomal recessive inheritance of mutation in the APTX gene.
Identifier: DOID:0050754
Synonyms: adult-onset ataxia with oculomotor apraxia; AOA; AOA1; ataxia-oculomotor apraxia 1; ataxia-oculomotor apraxia syndrome; Ataxia-telangiectasia-like syndrome
Parent terms: is a autosomal recessive cerebellar ataxia; is a apraxia; is a Hypoalbuminemia
Evidence codes: IEA electronic annotation

Associated genes (1):
- Aptx (aprataxin): implicated via orthology, IEA based on APTX (Hsa); IEA based on APTX (Hsa), Aptx (Dme)
